Organism: Homo sapiens
Source: Enrichr library ENCODE Histone Modifications 2015
Set type: genes marked by a histone modification in a cell type, from ChIP-seq
Resource: http://genome.ucsc.edu/ENCODE/downloads.html

Genes (2000):
RWDD2A WDR83 AIRIM VEGFA DSCC1 SLC30A6 RBBP4 ZNF214 CENPP FBXL18 ZNF285 PARP10 IFIT1B SMAD6 LACTB2 BTN2A1 ATP1A1-AS1 LOC254128 DDX52 EFCAB7 LRFN3 ZNF264 UBB SHROOM1 KLHL27
TPRKB MYD88 CWC15 FSBP CYP2B7P FAM149B1 TRAPPC13 C8G ERGIC3 JAK2 FGF2 CCDC32 ABHD6 UBA7 MRPS18C PSME3 P2RX4 CDH2 JOSD2 KIF3A SMIM26 DDX5 USP8 UQCRC2 SPPL2B
ENSA ZNF394 WDR87 MTFR1L BAG4 CHIC1 NECAB1 PHKG1 NEU4 BBS5 GTF3C5 SLC35B1 MTMR8 STK16 IRX3 PEX7 ASXL1 MIR2277 ZNF581 ATP6V1E1 MESP2 ICAM4 IMPDH1 CHCHD1 MIR4733
DUS2 SNAPC5 CCDC97 SENP1 ZNF266 ARL6 DCTN6 ENDOG GABPB2 TRIM5 IMPA1 SAP30 ZNF573 MT1A HSPBAP1 RAD23B RPS25 ING2 COL3A1 GSTP1 DOLK TIGD7 PSMA3 PECR PCDHA12
KLRK1 URM1 MAGOHB CIAPIN1 BTN2A2 ATG4B PDE8A NOP16 PLPP1 CABLES1 GTF2H3 INTS14 WASHC2C SCGB1A1 MRPL47 MXD3 F2RL2 COQ5 BLM DCAF7 TTLL5 TMEM147 ZFP1 RAD1 TRIP11
DCAF11 SLC38A10 CCDC78 AKAP10 ZNF526 POPDC1-AS1 DROSHA CASP9 CD164 RALY LOC283481 SURF2 RPAIN GPKOW ITGA10 KIAA0753 STARD7 PEX5 HELQ LOC113230 SPACA9 ABCG4 TIPIN GOLT1B MT1X
ZNF585B WDR73 CDKL2 TRAPPC4 ORC1 NACA4P NUBP1 ETFB C2orf68 ANAPC7 C1orf105 SLC67A1 UBR5 IPPK INO80 GRIN2D GRWD1 MUS81 LOC389791 UBE2D3 CNOT6L NOL11 PABIR1 RFESD SLC19A2
HEMK1 DESI1 SPAG1 REPS1 TTC28-AS1 ERCC3 FYCO1 LSM7 MFF KPTN KDM4D RFT1 LEO1 SNAPIN ABCB10 CAPNS1 CBY1 MTREX TMEM53 COXFA4 CUEDC1 CBR1 PNO1 IKBKG MIR330
STMN3 PAICS RPUSD4 TBC1D2 SCRN2 OAS2 PRSS30P FANCD2 STUB1 PRDX3 RUSF1 EEF1E1-BLOC1S5 SUSD5 TSG101 SND1 ZNF506 LZTR1 THG1L MSANTD4 TMEM51 UFM1 SNORA17A GTF3C6 THAP5 SAR1B
CMTM3 PCM1 LOC100289561 LOC100506343 SNORD55 ZNF155 ALG8 HAX1 GSS ZNF669 DIMT1 LYRM4 TRMT11 GANC DERA LYRM2 CAP1 SLC25A12 NTPCR ZNF721 BTF3 COQ4 MIPOL1 BPNT1 ZMYND10
NUP93 TPR SLC25A45 SURF1 MIR4792 TADA3 SAP18 PAIP1 MIR3120 NCK1 RUSC1 HCFC1 DEMA1 MIR760 MAGOH ZBTB8A CTPS2 SETD1B NDUFA9 ARL4A ENPP4 MED7 SKIC8 ARHGAP31 UNK
TFIP11 SDHAP3 PLEKHM3 BTN3A3 ZNF525 TMC5 PDGFB TMEM51-AS1 ZBTB40 PLAAT4 APBB3 LOC100507564 PRAF2 RAMAC NDUFAF1 IFT172 MED18 DUSP28 MIR933 ABCG2 WDR24 URB1 NIF3L1 MIRLET7A2 LOC339803
KAT8 INGX CTPS1 ATP6V1D PAN2 SOX13 MRPS28 MIR4500HG SHBG ZNRF2P2 ZNF582 GLOD4 TMC1 LOC100506233 SPIN4 FMC1 SPOCK2 ZNF467 CIAO2B PEX26 CCT6A3P MIDEAS SLC41A1 HNRNPA1L2 COA6
MAU2 RAB28 PSMD9 GATC ACADS GNL3L GARIN5A C5orf15 TYW2 UBE2D4 LOC100289511 KIAA0825 NDUFA3 SAMD12 ORMDL1 LOC253039 NOD1 MIR3184 PNN CCDC43 MRPL43 ANKIB1 SCYL2 MOGS TIMM8B
TOR1A NSFL1C CENPH PRPF38A SPAG4 RFX5 PLOD1 LOC653653 EFHD1 CLPB C1orf174 TXNDC17 PRKRA CPSF7 INPP5E ECEL1P2 GOLGB1 CSTF2 TMEM167A EBP VPS72 ZNF704 SYCP2L TMX2 PM20D1
SREK1IP1 GEMIN2 EHHADH CDK5RAP1 HOXB8 MRPS11 EIF2B2 USP21 TTC23 MSL3B NEURL2 GMPPA CYB5D1 CCDC174 NUDT1 ZNF354B C20orf96 BORCS7-ASMT COPG1 BID ADPRH IRAK1BP1 SNORA8 RACGAP1 TAF7
LOC339593 IRF7 SPATA24 EIF6 MALSU1 NDUFB3 SPMAP1 MTG2 RIOK1 RBM25 CDKL3 TCEAL3 SELENOT RNF41 BICRA OLR1 NUDT21 THAP9 MMP15 NR1D1 TAF13 MNS1 XRCC4 EFTUD2 EDEM2
CORO7 ABCF2 MRPL35 NID1 PICK1 SFXN4 TMEM208 AAR2 ZNF547 MTRES1 RBM4B PGBD4 ZSCAN12 MIR564 SUPT7L CENATAC CSTF2T PPP1R1B GPATCH4 SLC16A2 LIPT1 TCTN1 FMO5 ERAL1 HDGF
BOLA3-DT STX8 LMBRD2 ACTRT3 ENO1 ECD LOC100130987 LANCL1 SETD9 RDH13 PRORSD1P DNAJC19 VPS33A KBTBD4 LGALS1 TOMM22 ZNF765 FANCM PCDHB9 GALNT4 ZNF621 MED16 GOLM1 C10orf88 MRPL37
SLC25A53 KLF3-AS1 PLAC1 LGR4 ATG13 PDCD11 AGAP11 ZNF875 ARL14EP DDX31 LCA5 ATP6V0B DOP1B DTWD1 PEX11G C19orf12 GLB1L PFAS TLR3 IFI6 LOC100134713 TMEM183BP DDX50 ZNHIT3 LOC147093
NUP107 ICA1L PRKRIP1 OGFOD1 TRAPPC2B TEX10 LOC100507173 ARL5B ZNF772 VIT ACAD11 CCDC191 ZC3H13 ZSCAN21 ARAF GSTCD LOC100507462 RNF123 UQCRQ ATP10D FAM91A1 PROSER3 NUP85 ZNF121 GLYCTK
TSPAN31 MIR4707 TASP1 ZNF221 MMUT ZNF397 GEM EIF4E2 COX11 HMMR METTL25 ZNF420 PPAT CTDSPL2 NDUFS7 ZNF284 FAAP24 KIF14 ANGPTL7 SH3BGRL3 GSTT1 C22orf39 SH3TC1 HAR1B ZNF680
SFT2D3 THAP7 CTSC PTK6 TBC1D7 SLC7A11 IDH3B CEP41 PUF60 IFT22 LETMD1 TMEM67 PPCS TRAIP KLHL13 NLRP14 ADPGK ACAD10 MIMS1 ZSCAN23 DLX1 DPP3 DPH3 VPS37C QTRT2
LTN1 EFCAB10 BLZF1 TSPYL4 ZNF32 GAPVD1 PCDHGC3 RCAN3AS DNAAF4-CCPG1 EPSTI1 DNAJC10 KCTD13 LPIN3 METTL1 NME1-NME2 LSM3 IDI1 SPIN3 UBR1 B9D2 NKAPD1 KIRREL2 CTNS PLRG1 LOC386758
PON2 CES2 ZNF777 TRUB2 WDR55 RUSC1-AS1 BCAS2 UQCR10 NDUFAF7 COPS6 OTUD6B PIP5K1A KCTD10 ZNF594 POLR2F LOC100507588 RDM1 CCDC62 ANK2 POP4 GTF2F1 RPE ERG28 CHMP4A BCL7A
TBC1D19 RTTN TMEM45A MIS12 PSMG2 THEM4 PIAS3 ANXA9 DISP1 TBX1 RMP64 AK9 HEXD PRDX5 MPHOSPH8 WDR18 SHPRH ORC2 IWS1 APEX2 CHD4 NOTO GTF2E1 KPNA1 MAEA
SYVN1 NARS2 ZNF491 SFT2D1 ALKBH4 TSNAX LY6S-AS1 WDCP CCDC124 ANKRD27 RPL28 ERCC6L2-AS1 SH3YL1 LOC401177 BAZ1A EMC2 LOC284751 PCDHB11 LOC100133612 SLC38A9 EIF2B1 FOS CA11 SLC25A32 CEP135
LOC100132735 CCDC24 MIR3197 ZNF778 NME7 USP3 BZW2 DZIP3 UBASH3B BMS1P4 NOSIP TECPR1 EFNB2 RPL7L1 CEP44 MTERF1 ZNF493 PHF14 SPCS2 DNTTIP2 FANCE USP4 SEPTIN6 PLEKHA4 RITA1
TEX9 STK36 FAM227B ZNF222 MICOS10 CEP290 CDC42EP3 SASS6 RSRC2 RNASEH1-DT CMSS1 DDX10 COQ3 TOR3A MANEA PISD TOR1AIP1 MRPL58 SLC38A12 ATP5MC2 PGRMC2 ZC3H7B RNF181 FAS-AS1 THADA
AGR2 LLPH PITPNC1 CCDC121 SMU1 LOC100507589 POP5 LRRC73 RAD51AP1 GOLM2 BRAT1 RBM7 RECQL ZNF346 DCTN5 NAT9 TRIM45 HIF1AN WASH2P ATG3 SPAG5 SFN ECPAS ORC3 LOC144486
LOC728743 GABPB1-IT1 LOC282997 COPS2 SLC16A13 ZNF783 LOC100505681 SLC25A14 ASB3 EMC7 XRRA1 IFT56 MYH16 MED21 RWDD1 NHSL1-AS1 TTC9C SCAND2P ARL6IP6 ZNF585A RASA1 SZT2 GRIN2A NDUFA2 PIMREG
GLMP LOC100132707 YIPF1 TFB2M ZNF408 BRAP SRBD1 SIX4 SNORD44 CD24 GBGT1 SIKE1 YIPF4 GTF3C3 TIMM10 SLFN5 LOC100505687 EXOC7 ZNF530 STK32B STX5 PHOSPHO2-KLHL23 MMP7 RBM27 NOL8
ERICH6 BBS7 OBI1 FOXQ1 LINC01588 ZNF611 OGFOD3 PARPBP RPN2 ZNF350 OSMR EVA1B ZBED8L TSNAX-DISC1 SYF2 PSAT1 PSMC5 METTL18 FLCN NCR3LG1 BBS2 ALOXE3 MNT FILIP1 RMND5B
ABRACL DBF4B UBL5 UVRAG PPP1R42 KLHL35 PDXDC1 PHOSPHO2 ZCCHC10 KCND1 CDK5RAP2 TAF15 CEP83 ABHD14B HYI LRCH3 KIF9 CHMP1B TIMM17A ZNF579 LEMD3 HEATR1 PPFIBP2 LOC100130522 ZNF286B
FAM13B RCE1 ACOX3 RCAN3 CDK20 BBX IFT74 LOC100216001 KPNA5 TERF1 ACP2 POLE3 CLEC1A CIT DTX3L FAM168A TMX3 CDK7 PGLS DCAF15 TIMP1 ZNF773 GPRASP3 ZDHHC16 KIAA0319
BEX3 C6orf52 USF3 PAM LRPPRC CCDC117 TRMU FAM156A DGUOK PSENEN ZSCAN16 CD83 BATF2 CRY2 SNX27 CORO7-PAM16 MAIP1 MIGA2 ZNF233 DHRS4 CRTAP BRF2 FIG4 WDR48 JMJD4
IDUA MIR4754 REV3L XRCC2 LTO1 KLHL18 RHBDD1 LOC100506083 UTP23 RFC3 SNORD22 DNAJC18 LOC441242 AK8 TUFM OSGIN2 LOC641298 FAM111B SMIM8 THOC5 RASSF9 CDIN1 AK3 MICAL1 ZNF630
THBS3 MIR1307 BICDL3P APOL6 LOC100505715 ZNF462 GPN3 ZNHIT1 DBI UROD LOC139201 PES1 KCNJ5-AS1 FKBP5 OTUD7B MIR214 C3orf62 RNF130 SHPK PLA2G4C ZNF486 CSNK1E CAVIN3 ZNF487 DDX19A
COPS7A UBXN1 RNF216 ZNF559-ZNF177 CISD2 CFAP69 SAFB2 SNAI3-AS1 LOC100506686 ALKBH7 STRIP1 CFAP61 RIC8B LOC100499484 TCTN2 MIR3655 MAP3K8 AOPEP NUP88 MIRLET7A3 SMARCE1 OTUD5 GBP3 ZNF552 LRWD1
SUPT6H LOC100144602 LITAF MRPS7 SAMD8 CFAP210 SLIRP-OT1 AIFM1 ARMCX3 MORN2 C5orf63 CFAP299 CATSPERE LINC00339 MZT2B ZNF35 ANKRA2 GRN C1D MED11 SAMD4A CAT GLA TMEM68 EIF3F
MLKL OXNAD1 RNF20 ZNF248 VPS11 ZMYM3 LOC100506660 LOC401980 UBE4A POLR1A INTS5 SLC25A16 STAM BRMS1 CEP63 MIR1915 SPNS1 RPF2 NFS1 TOB2P1 UBE2V2 OAS3 SFT2D2 STEAP3 FLAD1
CENPF POLR2H C9orf43 SRD5A1 KLC1 APOC1 ZCCHC14 COX18 CCT6A2P PTGES2 TTK NUDT16 NDUFS3 MIR3650 G3BP1 TNFAIP8 NAP1L2 HSD17B10 FAABTP TMEM205 SLC10A7 IRAK3 RPS15A ZDHHC3 PRORP
FAM201A RSL1D1 RBL1 PEX16 NECAP1 TM9SF1 DIS3 RNGTT PITPNB ZBTB44 UBR4 MIR26B ZSCAN25 SESN1 ATG14 BTBD19 AASDH CDCA5 NSUN5 SUMF1 GLB1 ZC2HC1A BCAR1 MIR4669 SNORD28
VPS35L DBIL5P DEPDC7 EDF1 LOC283403 CAMKMT NR2C1 PALB2 C1R MRPL55 COA1 MBTD1 MCMDC2 APEH MYNN SGO1 TKFC GPALPP1 ZNF879 ISG20 RBP1 SLC61A1 PHAF1 PMVK GRIPAP1
GLMN ZNF133 H2BC18 TRMT44 M6PR TMEM190 CCN4 CPEB2 NSMCE2 CHCHD10 TOB1 RPAP3 ZNF12 RBBP5 LOC401588 SUZ12P1 CACNB3 LOC257396 LOC400657 MAPDA PFKM LRRC1 SEC22A RHOJ NUFIP1
MIR155 ZNF561 SCFD1 COPS4 MIR658 POLG UCHL3 SIGMAR1 PDK2 FBXL9P TIMM22 VMA21 E2F2 RBM34 URGCP C5orf22 STAT1 KSR1 PPP1R9B RCN3 MIR661 GSE1 DIS3L2 NGRN GADD45GIP1
LOC100131347 PET100 CSNK1D LYNX1 ADK PLPP3 SPRED2 MRPS15 TCP11L2 CSTF1 SMDT1 TAF5 ZNF709 C11orf24 TYW1 PPP1R35 CDC25B TSPAN4 FIGNL1 TMEM39B CCDC102B SLC16A3 CFAP68 SH3BGRL2 LSM1
SP110 LBR NIPBL ZNF391 MFN1 ZFP2 CCSAP ZNF565 ABT1 ZNF419 SLF1 BCDIN3D ZBTB4 DGAT2 RNF113A MED28 STARD3 NGDN PSMB6 SNX19 MRPL27 TGFB3 PNPT1 ZNF23 NDUFAF6
FAM13A MIR647 IFT52 LPCAT3 CLSTN1 POLE4 DBT LOC728558 CYB561D2 MIR23A DDX55 SLU7 ZNF226 ADAT2 IL20RB NOL10 LOC100288842 CEMP1 NUP62 BET1 BCL2L2-PABPN1 CPEB4 SAFB NAT10 ZNF304
DSN1 P3H2 COQ9 TMX2-CTNND1 FBXO4 DHDDS CDK11B COX15 MEAK7 WDR13 DNAL1 WDR83OS PJVK PRKAG1 AURKA C19orf25 AP3M1 TMSB15B MIR3687 TMEM170A MRPS23 PRPSAP2 DCAF17 DNAH7 ATP5PB
ZNF416 LOC100287765 IST1 HSPBP1 MPHOSPH10 PIN4 IFIH1 ACOT4 TMX4 CEP78 FBXO21 HLCS LOC150381 LCMT2 ZNF331 ZNF417 CYB5R5 LRRCC1 CILK1 NUP214 UBE2V1 ZNF83 GSDMC HDHD2 RIPK2
CBLN3 TSPAN1 GPC2 COPS3 CWF19L1 ENO4 DCLRE1C AMBRA1 SNORA61 ZNF572 ARFIP1 TRIM65 PSMC1 PCDHGB1 MIR3649 POLR3C PIKFYVE ZNF791 VPS50 FAM43A ZBTB49 PRXL2B SRRT LOC285540 PLEKHN1
KAT6B TXNIP ZSCAN30 DMAC2 ALDH4A1 NUDT19 LOC100288846 UBALD1 SLIRP HYCC2 C7orf25 ACTMAP ZNF619 ZRSR2 CAP2 CDC25A PKN3 MICOS10-NBL1 CNST THSD1P1 HCG11 AP5B1 MRE11 ACTR10 SDHD
NPHP1 FAM229B TWF1 PDCD6 ITPKB WASHC5 WASHC2EP CIMIP5 AMER1 SHISA4 MRPS21 AKAP9 ZNF830 FAHD2A ZNF319 DGKH SNORD102 GFOD2 DRAM2 ZNF81 RARS2 PDCL3 ERBB2 LOC100506994 PEX39
IRF1 IER3 RAD51B GPATCH2 MYL6B LIN7C C22orf23 NEIL3 GTPBP10 HACL2 COX7A2 SUGT1P1 PRPF6 C17orf75 LINC00482 FBXW7 EEF1E1 PSMB4 GIMAP2 SPEN-AS1 LINC00467 ZNF263 GFUS SNRNP40 WDR77
WDR35 SLFN13 SKAP2 ANKRD65 UNC50 MIR3173 LYSMD1 TMEM25 SNX4 ASH1L CLBA1 CNPY4 LOC387723 LOC730102 YIPF5 STEAP1 TRIM56 IRF3 TBC1D23 ZNF57 SPIN2B SH2B1 TRIAP1 ZNF236 METTL15
TOMM6 TCN2 VPS53 ZNF271P SNORD1A ZNF717 BORCS7 LOC100507250 TTC23L NRM MTIF2 POLH MYO1C EPHA5 JMJD1C FOXL2NB MINDY4 GLO1 GPAM CCDC28A SLC1A4 URB1-DT ACTA2 PSMB8 ALG3
RNF167 EXOC5 KRIT1 APBA3 TMEM128 BLOC1S2 BEGAIN TMEM9B DDB1 ZNF74 AGPAT4 IK AKAP12 PCDHGA1 BCKDHA NFX1 P2RX6 TNNT1 BUD13 INCA1 IFT70A RABL3 FCSK VPS16 OAS1
MRPS27 ZBED8 LSR TAF11 GTF2F2 GOSR2 STMP1 PTCD2 RAD51 SIRAL1 PODNL1 C12orf60 LCORL VPS4B SNORD6 ORC6 LOC284408 TMEM169 ZNF548 SDC1 LOC100133957 COMMD1 TWNK MTCL2 HRH1
MAP1LC3C GRPEL2 LINC00574 ZHX1 TMEM183A SCAMP2 TAF1A MRPL46 LOC646851 FAM32A NME1 C1orf198 B3GNT9 POLR2K MRM3 ZNF75A EHD3 CACNA1D PPP1R21 SNORD86 SLA INKA2 SLC35E2B C1orf74 ITGB6
PRPF4 CNNM1 EXO1 SNORD68 CCDC134 MIR3684 CTBP2 LINC00313 TNFRSF14 AP5M1 HSPA6 ARMC3 ADNP2 GJC2 NDUFA1 FAM234B PSMD7 OAZ3 SRP14 ATP5MK SLC7A6OS ZNF212 SLC6A6 HTT-AS RFX1
TTLL7 TRPM7 TREX1 SUOX JPH2 ZSCAN9 ACAD8 MDH1B MIR591 NET1 MAPKAPK5-AS1 NEK2 TAPBPL ZP3 ACADVL LOC100128640 MYO5C ALG9 CCDC63 ANKFY1 CMC1 CSNK2A1 PGAP3 COMMD10 CCDC181
MIR4523 HOXB4 NSMCE1 CLCF1 C2CD3 LOC729506 CXCL1 CEP192 MTRF1L TMUB2 STOML2 MAP3K9 CAMTA2 ZNF615 DHFR2 MCRS1 DIAPH3 DNAJB9 MIRLET7BHG DPY30 MTHFD2L CYP27A1 ARHGAP27P1 SEC24C RHOV
TUBB3 ZNF614 ZCCHC17 UBE2H TMED10 MSLN MNX1 RAB1B TMEM140 SUGT1 CHD8 CEP120 CNNM3 CDIP1 MED1 ZNF17 STAG1 CNKSR3 TMEM185B SUMO2 PROC RPIA IBA57 PAFAH1B3 CDKAL1
AAK1 PTCD3 YY1AP1 EXOSC7 MORC2 SDHAF2 TMEM106A KDM4C IFRD1 TMEM267 STK25 ZBTB14 SARM1 LOC100630923 WDR7 LINC01465 HILPDA XPC UCHL5 CCT4 MTFR2 LOC100130557 CHRNB3 SSBP1 SLC35D4
CNPPD1 THAP2 SDHAF4 AP3B1 SSH3 DBNDD2 ACTR3C VTI1A PLIN2 AP1B1 PARVA DNAJC28 DNM1L MMRN2 ACY3 INAVA LHPP KCNAB2 NAPEPLD COX16 OTX1 GHITM RPP30 AGER JTB
NUCB2 WDR70 CACFD1 AP5Z1 FBXW2 MARCKS RAET1K SLC35D1 ARSK SNHG12 LOC100130581 SIRT5 PCDHB17P STARD10 DHX29 SNAR-E PSMD5 IFITM2 KDM2A SUPV3L1 LOC92249 EMP3 SNRPE NPRL2 NWD1
SIX5 CTSV CENPQ PJA1 ZNF302 LRRC58 SAP30BP AKAP13 MRM2 CNKSR1 MIR93 TXLNG PMS2P3 ZNF484 RABGGTA NCSTN NUP133 NR1H2 BCL2L2 TTC16 PDSS2 TBX6 RPL19 TMTC3 SAMD15
MIR378D2 PFDN4 SMARCB1 ZNF142 MCAT LOC401397 DUSP18 CEP57 LOC100505826 SCRN3 ADO S1PR5 PPIC ITPA CREBL2 MFSD8 CFAP298 LRR1 SLC25A38 EMC4 GALK2 RAPGEF3 LRP6 COQ10A TIGD6
SLC25A11 MPZL3 SAAL1 DHX38 BOLA3 LOC100505648 ABLIM1 TSNAXIP1 CCT6B WDR75 DDX11 TEFM METTL26 FGF14-IT1 ZNF2 MEF2A ARMCX4 SGMS1 ZNF528 ZNF620 RBMS1 OGFR NSUN2 LINC00261 PTGR3
PAXBP1 ZNF623 SLC52A3 PRSS27 ZNF767P ACO2 RASSF6 MAN2B1 POLG2 CIRSR FAM174A STK4 CLASP2 ZFYVE1 CPOX KIF11 ANKRD54 NAXE ZC3H3 NUP188 SCNM1 CDC26 GJC1 STPG1 ADGRL2
EXOSC4 OSCP1 FIBCD1 NHLRC2 PANK1 POP7 PHRF1 SRCAP SMNDC1 LYAR MRPS24 ZNF440 HAP1 CPAP THSD7A ZNF43 RPUSD3 HFM1 RNF25 CACNG6 DNAJA3 SEC61B PYGO2 CCDC15 C15orf40
CTH SKA1 TSC1 ZNF786 FAM169A POLR1H RNASEH1 TRNT1 CAPS2 TLE5 SETD7 SLC9B1 RAD17 ZNF71 ACOX1 FBXW9 DNAH3 MOSPD3 C11orf52 RBMX2 CDCA3 SGPP1 GTF3C2 MRPL44 KIF20A
THOC1 CDK11A CENPE SDF2 GPIHBP1 MTERF4 LOC100289495 LOC375190 CENPM ZNF583 LAMTOR1 MT1DP EXOSC6 LOC100130950 CNN2 SEC22C MTF1 PXT1 UBLCP1 MED8 STK11IP GPAT3 TDG OCIAD2 MAGI3
ZKSCAN2 EFNA4 TINF2 TMEM105 KBTBD7 NADK TRIM47 CCS CWC25 NUBPL MRPS31 PREPL ATP5PO ARK2N ARL1 NASP WBP11 ARSD PRMT7 TERC CCDC180 RTF2 MAGT1 LOC439994 PCED1A
ZNF674 ZNF850 TMEM80 PAK1IP1 ZFYVE26 ACAD9 FAIM TRAM1 MIS18A AUNIP FUT2BP RRP15 SMG8 LOC100128191 ZDHHC6 BPGM UTP15 RTRAF ZNF564 GPT AMPD2 LOC375295 C4orf36 ZNF707 PARP12
LINC00336 TMEM33 NDUFAB1 DELE1 CCDC126 HMCES DAP3 KREMEN2 GUSBP5 CEBPZ AHSA1 NRROS FLT3LG MIR3936HG CFAP251 AURKB CCT5 PPP1R3E TSEN34 NBPF1 VPS13B COG3 ARMC2 SEPSECS ZNF700
COPS7B CHERP STAG3L4 PYROXD2 CDADC1 MIR4687 TMEM42 MCM8 JAK3 ZNF613 ATL2 DEDD2 LOC100507066 POLR3A FBXW8 TRMT1 CHUK SEC23IP USP15 TSEN15 EMP1 TTC27 HLA-H RAB27B CD2BP2
ANGEL2 PLOD3 FASTKD2 RNF138 CENPI GATB PIH1D2 RPL41 TBCD CWF19L2 CCDC167 PHB1 RNU6ATAC TNFRSF10B TNRC18 ANKRD49 NXT1 KCTD20 ABCB7 EMC3 PPP2R5E ZNF329 LOC100506046 LOC440356 CDON
ZMPSTE24 NSD1 MCEE ERMARD OPHN1 ACTR5 PAQR7 DMRTA1 USE1 KIF18A ZFYVE19 DHX57 ZNF18 INTS13 MCM7 UNC119B RPAP2 ZNF442 DERL1 ARAP1 MAP3K13 ETV7 COQ6 GMFB NHSL1

Gene list: H3K27ac Panc1 hg19
